# ZNF704 (zinc finger protein 704)

Organism: Homo sapiens
Source: ChEA3, Enrichr query co-occurrence library
Content: the 300 genes that most often appear with the factor in gene lists submitted for enrichment analysis

Co-occurring genes (297):
NCOA3, NFIA, PXDN, NFIB, LRIG1, SESN3, PTP4A3, HOOK2, HHAT, EGR1, TP53INP1, ANK3, ZFHX3, CADM1, CDK6, ARHGAP42, AURKB, PBX1, THBS1, TRIM2, FZD9, MLF2, DDR2, DPYSL2, KLF6,
CCND2, EPHA4, DLEC1, DPYSL3, SERPINB8, AKT3, BACH2, IRS2, FBXO32, TNS3, CDKN1A, TGFBR3, IGFBP5, SORL1, PAG1, ITGB8, ZNF608, DDIT4, SOX4, JUN, LIFR, ARID5B, PSD3, FOS, PIK3R1,
CHD7, RORA, MAP1B, CHD6, LPAR1, NCALD, CELSR1, TCF7L2, HOOK1, ATXN1, BCL2, PCDHB16, GDF15, LIMCH1, EFNB2, AUTS2, AHNAK, RUNX1T1, FGFR1, NTRK2, NAV2, TIMP3, MTSS1, TXNIP, TRIB2,
SORBS1, CRIM1, KLF7, ABCA1, SIPA1L2, PDPK1, MTUS1, ETS1, CADPS2, BHLHE40, STOX2, IGF1R, NDRG1, CTDSP2, AKAP12, COBL, SELENOP, CCN2, ETV1, NEDD4L, TRPS1, ZBTB20, PLXNA2, ANTXR2, SGK1,
DEPTOR, ARL4C, DTNA, ABLIM1, PMEPA1, BTG2, CCND1, CGNL1, TANC2, HDAC9, SULF2, SLC7A11, PCDH7, DUSP6, MITF, TGFB2, PDK4, DUSP4, RHOB, KLHL24, METAP2, PLPPR3, PRNP, ENC1, JAG1,
LPP, SEMA6A, ARFGEF3, RHOU, CREB5, PDE4D, LCOR, SSBP2, TIAM1, SMIM29, LAMC1, PDE5A, PLPP3, NFIX, SOX6, IGFBP3, DOCK4, TNFRSF21, FGFR2, TGFBR2, PHLDA1, ID2, PLK2, PTPRD, CXCR4,
SH3PXD2A, SLC22A5, MELTF, MEIS2, KLF9, HMCN1, CHEK2, MAN1A1, ATP8A1, CITED2, ID4, SORBS2, ST8SIA4, KLF4, YPEL2, MEF2C, ATP9A, ST3GAL1, PIGU, SASH1, DST, DUSP12, PTGFRN, RNF150, NRP1,
FOXN3, ZEB2, NELL2, MGLL, RAI14, PLXDC2, EGLN3, EGFR, PTCH1, CEBPD, CREBRF, MMP16, SEMA3C, SRGAP1, PPM1L, CXCL10, NR2F2, PRKCSH, IGSF3, SYNE1, SATB1, NIBAN1, FSTL1, BAMBI, PPP1R9A,
EMP1, GPRC5B, FRAS1, MCC, SEMA5A, CYP1B1, SVIL, KLF12, ITGA6, NPNT, SYNM, NREP, RNF144A, PRICKLE1, FN1, FRMD4B, RETREG1, SYTL2, DAAM1, CAMK2N1, PPARG, ARHGAP26, TNS1, AFF3, TPM1,
SNTB1, ERRFI1, NCAM1, VCAN, SPTBN1, GABARAPL1, MYO10, ST6GAL1, ARHGEF26, QKI, MAFB, EXT1, CHN2, DMD, UNC5B, ENAH, NBEA, FOSL2, ANTXR1, HEG1, CAV1, MECOM, ID3, INPP4B, RBMS3,
PELI2, EFNA5, ETV5, MCAM, SERPINE2, CELF2, SEMA6D, HEY1, TEAD1, ZBTB16, KCNMA1, ALCAM, GATD3, NDRG2, ITM2C, BCL2L11, VAV3, NEDD9, RHOBTB3, GASK1B, CPEB4, ZBTB10, LRATD2, CLMN, ID1,
ELOVL6, SAMD4A, EPAS1, SLC22A23, SLIT2, SYT1, RGMA, PLEKHG1, CPM, FMNL2, CNKSR3, GPC4, NUAK1, ASAP1, ALDH1A1, VLDLR, CABLES1, SLC2A1, HECA, SPRY1, SLC2A3, SLC7A5
